GO term: ketoreductase activity
Species: Arabidopsis thaliana
Database: Gene Ontology annotations
Description: Catalysis of the reduction of a ketone group to form the corresponding alcohol.
Identifier: GO:0045703
Parent terms: is a oxidoreductase activity, acting on CH-OH group of donors
Aspect: molecular function
Evidence codes: IBA biological aspect of ancestor; IDA direct assay

Genes annotated directly (2):
- KCR1 (beta-ketoacyl reductase 1): enables, IDA PMID:11792704; IBA
- KCR2 (beta-ketoacyl reductase 2): enables, IDA PMID:11792704; IBA
